short ureter
Mus musculus, Mouse Genome Informatics, Mammalian Phenotype annotations of single-gene genotypes

reduced length of the tube that conducts the urine from the renal pelvis to the bladder

Identifier: MP:0002990
Parent terms: is a abnormal ureter morphology

Genes whose perturbation gives this phenotype (8):
- Dlg1 (discs large MAGUK scaffold protein 1): Dlg1<tm1Jhm>/Dlg1<tm1Jhm> PMID:17172448
- Dact1 (dishevelled-binding antagonist of beta-catenin 1): Dact1<tm1Yegc>/Dact1<tm1Yegc> PMID:20145239
- Pdgfra (platelet derived growth factor receptor, alpha polypeptide): Pdgfra<tm1Sor>/Pdgfra<tm1Sor> PMID:19217431
- Robo2 (roundabout guidance receptor 2): Robo2<tm1.1Rilm>/Robo2<tm1.1Rilm> PMID:17357069
- Foxd2 (forkhead box D2): Foxd2<tm1Blh>/Foxd2<tm1Blh> PMID:10648626
- Foxd1 (forkhead box D1): Foxd1<tm1Lai>/Foxd1<tm1Lai> PMID:8666231
- Six1 (sine oculis-related homeobox 1): Six1<tm1Kwk>/Six1<tm1Kwk> PMID:14695375
- Lzts2 (leucine zipper, putative tumor suppressor 2): Lzts2<tm1.1Zsu>/Lzts2<tm1.1Zsu> PMID:21949185
